# primary ciliary dyskinesia 35

Organism: Homo sapiens
Source: GenCC gene-disease validity submissions

Genes (1):
- ODAD4 (outer dynein arm docking complex subunit 4): definitive (autosomal recessive, ClinGen) PMID:17961536 PMID:23715323; strong (autosomal recessive, Labcorp Genetics (formerly Invitae)) PMID:27486780; strong (autosomal recessive, G2P) PMID:27486780; strong (autosomal recessive, PanelApp Australia) PMID:27486780 PMID:31765523

Identifier: MONDO:0014910
